Set: ovarian cancer
Species: Homo sapiens
Database: Enrichr library OMIM Disease
Set type: genes associated with a disease
Resource: http://www.omim.org/downloads

Genes (13):
SEPTIN9, ERBB2, BRCA2, CTNNB1, AKT1, OVCAS1, ST8, CDH1, PIK3CA, BRCA1, DIRAS3, RRAS2, OPCML
